fibril
Homo sapiens, Harmonizome dataset COMPARTMENTS Curated Protein Localization Evidence Scores

Extracellular matrix material consisting of polysaccharides and protein. (Gene Ontology, GO_0043205)

Set type: cellular component
Association: protein-cellular component associations by integrating evidence from manual literature curation
Measurement: association by literature curation

Genes (12):
FBN1 ODAM ADAMTS10 SNCA ADAMTSL5 MFAP1 MFAP4 FBN2 MFAP2 MFAP5 THSD4 SLC1A3
